microRNA set: response to drug
Species: Mus musculus
Database: miEAA, miRPathDB GO Biological process mature

microRNAs (7):
- mmu-miR-1983
- mmu-miR-1b-3p
- mmu-miR-2861
- mmu-miR-3078-5p
- mmu-miR-3097-5p
- mmu-miR-412-3p
- mmu-miR-471-3p
